Organism: Homo sapiens
Source: Probes & Drugs

Targets (20):
- HTR2C (5-hydroxytryptamine receptor 2C): biochemical pActivity 5.33
- MAPT (microtubule associated protein tau): biochemical pActivity 5.85
- GFER (growth factor, augmenter of liver regeneration): biochemical pActivity 5.33
- KDM4E (lysine demethylase 4E): biochemical pActivity 4.88
- MTOR (mechanistic target of rapamycin kinase): cellular pActivity 4.73
- PMP22 (peripheral myelin protein 22): biochemical pActivity 4.62
- HTR1A (5-hydroxytryptamine receptor 1A): biochemical pActivity 5.75
- FTL (ferritin light chain): biochemical pActivity 5.05
- HTR2A (5-hydroxytryptamine receptor 2A): biochemical pActivity 5.84
- PKM (pyruvate kinase M1/2): biochemical pActivity 4.8
- DRD2 (dopamine receptor D2): biochemical pActivity 6.57
- FFP: biochemical pActivity 4.1
- LMNA (lamin A/C): biochemical pActivity 4.45
- ADRA2C (adrenoceptor alpha 2C): biochemical pActivity 6.25
- TGR: biochemical pActivity 4.35
- GMNN (geminin DNA replication inhibitor): biochemical pActivity 4.9
- DRD1 (dopamine receptor D1): agonist; biochemical pActivity 8.26; cellular pActivity 8.92
- GAA (alpha glucosidase): biochemical pActivity 6.05
- BLM (BLM RecQ like helicase): biochemical pActivity 4.75
- DRD3 (dopamine receptor D3): biochemical pActivity 7.14

Compound: Chloro-AP
